Organism: Mus musculus
Source: Gene Ontology annotations
Aspect: molecular function
Evidence codes: IBA biological aspect of ancestor; IDA direct assay; IEA electronic annotation; ISO sequence orthology; ISS sequence or structural similarity

Genes annotated directly (8):
- Itpr1 (inositol 1,4,5-trisphosphate receptor 1): enables, IDA PMID:20813840
- Itpr2 (inositol 1,4,5-triphosphate receptor 2): enables, IDA PMID:8063813
- Itpr3 (inositol 1,4,5-triphosphate receptor 3): enables, IDA PMID:20813840; IEA; ISO
- Ryr2 (ryanodine receptor 2, cardiac): enables, IDA PMID:10473538; IEA; ISO
- Ryr3 (ryanodine receptor 3): enables, IEA; ISO
- Trpa1 (transient receptor potential cation channel, subfamily A, member 1): enables, ISS; IBA; IEA; ISO
- Trpm2 (transient receptor potential cation channel, subfamily M, member 2): enables, ISS; IEA; ISO
- Trpv1 (transient receptor potential cation channel, subfamily V, member 1): enables, ISS; ISO

Further genes annotated to more specific terms (8):
- Bnip1 (BCL2/adenovirus E1B interacting protein 1)
- Mcoln1 (mucolipin 1)
- Mcoln2 (mucolipin 2)
- Mcoln3 (mucolipin 3)
- Pkd2 (polycystin 2, transient receptor potential cation channel)
- Ryr1 (ryanodine receptor 1, skeletal muscle)
- Tpcn1 (two pore channel 1)
- Tpcn2 (two pore segment channel 2)

GO term: intracellularly gated calcium channel activity
Enables the transmembrane transfer of a calcium ion by a channel that opens when a specific intracellular ligand has been bound by the channel complex or one of its constituent parts.
Identifier: GO:0015278
Synonyms: calcium-release channel activity
Parent terms: is a intracellularly ligand-gated monoatomic ion channel activity; is a ligand-gated calcium channel activity
Child terms with annotated genes: inositol 1,4,5-trisphosphate-gated calcium channel activity (3); calcium-induced calcium release activity (5); NAADP-sensitive calcium-release channel activity (5)
